Organism: Homo sapiens
Source: SMPDB, Enrichment Map gene sets

Genes (23):
- ACER1 (alkaline ceramidase 1)
- ACER3 (alkaline ceramidase 3)
- ARSA (arylsulfatase A)
- B4GALT6 (beta-1,4-galactosyltransferase 6)
- CERK (ceramide kinase)
- DEGS2 (delta 4-desaturase, sphingolipid 2)
- ENPP7 (ectonucleotide pyrophosphatase/phosphodiesterase 7)
- GAL3ST1 (galactose-3-O-sulfotransferase 1)
- GALC (galactosylceramidase)
- GBA1 (glucosylceramidase beta 1)
- GLA (galactosidase alpha)
- GLB1 (galactosidase beta 1)
- KDSR (3-ketodihydrosphingosine reductase)
- NEU3 (neuraminidase 3)
- PLPP1 (phospholipid phosphatase 1)
- SGMS1 (sphingomyelin synthase 1)
- SGPL1 (sphingosine-1-phosphate lyase 1)
- SGPP2 (sphingosine-1-phosphate phosphatase 2)
- SPHK2 (sphingosine kinase 2)
- SPTLC1 (serine palmitoyltransferase long chain base subunit 1)
- SPTLC2 (serine palmitoyltransferase long chain base subunit 2)
- UGCG (UDP-glucose ceramide glucosyltransferase)
- UGT8 (UDP glycosyltransferase 8)

Pathway: Fabry Disease
Identifier: SMP0000525
